# LTBP4

Organism: Homo sapiens
Source: Enrichr library BioPlex 2017
Set type: proteins that physically interact with the named protein or belong to its complex
Resource: http://bioplex.hms.harvard.edu/

Genes (18):
- DNAJC10 (DnaJ heat shock protein family (Hsp40) member C10)
- E4F1 (E4F transcription factor 1)
- NELL1 (neural EGFL like 1)
- NELL2 (neural EGFL like 2)
- ODAPH (odontogenesis associated phosphoprotein)
- VWCE (von Willebrand factor C and EGF domains)
- ZFP41 (ZFP41 zinc finger protein)
- ZNF169 (zinc finger protein 169)
- ZNF263 (zinc finger protein 263)
- ZNF324B (zinc finger protein 324B)
- ZNF331 (zinc finger protein 331)
- ZNF408 (zinc finger protein 408)
- ZNF517 (zinc finger protein 517)
- ZNF550 (zinc finger protein 550)
- ZNF563 (zinc finger protein 563)
- ZNF574 (zinc finger protein 574)
- ZNF669 (zinc finger protein 669)
- ZNF707 (zinc finger protein 707)
